Aortic Stenosis
Homo sapiens, miEAA, HMDD precursor

microRNAs (32):
hsa-mir-106a, hsa-mir-141, hsa-mir-146b, hsa-mir-148a, hsa-mir-193a, hsa-mir-195, hsa-mir-1972-1, hsa-mir-200b, hsa-mir-204, hsa-mir-21, hsa-mir-210, hsa-mir-211, hsa-mir-22, hsa-mir-26a-1, hsa-mir-26a-2, hsa-mir-301a, hsa-mir-30a, hsa-mir-30b, hsa-mir-31, hsa-mir-3138, hsa-mir-34a, hsa-mir-3663, hsa-mir-378a, hsa-mir-382, hsa-mir-424,
hsa-mir-451a, hsa-mir-505, hsa-mir-575, hsa-mir-630, hsa-mir-636, hsa-mir-718, hsa-mir-99b
